Afg3l1
Mus musculus, miEAA, miRTarBase mature

microRNAs (13):
mmu-miR-129-1-3p, mmu-miR-3064-5p, mmu-miR-3110-5p, mmu-miR-345-3p, mmu-miR-3087-3p, mmu-miR-874-3p, mmu-miR-5125, mmu-miR-129-5p, mmu-miR-3085-3p, mmu-miR-129-2-3p, mmu-miR-335-3p, mmu-miR-3470b, mmu-miR-1896
